Organism: Homo sapiens
Source: GenCC gene-disease validity submissions

Genes (1):
- RACGAP1 (Rac GTPase activating protein 1): limited (autosomal recessive, PanelApp Australia) PMID:34818416

Disease: Anemia, congenital dyserythropoietic, type IIIb, autosomal recessive
Identifier: MONDO:0030711
